MP_FEMALE_INFERTILITY
Mus musculus, MSigDB 2026.2.Mm, Mammalian Phenotype Ontology

physiological inability of a female organism to produce live offspring

Exact source: MP:0001926

Members (401):
Poc1a, Anapc7, Nlrp5, Ptch1, Xrcc5, Emx1, Smc1b, Cd9, Zcwpw1, Hfm1, Mei1, Cacna2d2, Mcph1, Ggt1, Il6st, Abcg8, Galnt3, Ptgs2, Nr5a1, Cdk4, Akr1a1, Esr1, Pde3a, Fga, Tacr3,
Fgg, Ccnt2, Ube2a, Dact1, Tnfaip6, Ubb, Antxr1, Nobox, Gkn1, Cks2, Fetub, Gja1, Rad50, Ccnd2, Patz1, Pah, Wsb2, Acvr2a, Zp3, Pth2, Gdf9, Figla, Cdc20, Afp, Dlgap5,
Dnmt1, Lhfpl2, Setd6, Mcmdc2, Dip2c, Foxl2, Cpa6, Lpin1, Prr19, Syce1, Adrm1, Camsap3, Cdk2, Kif19a, Thumpd1, Lbr, Insl5, Chdh, Cyp19a1, Il3, Ccnb1ip1, Postn, Ebf2, Hoxa10, Vsx2,
Lhb, Tbccd1, Sycp1, Dicer1, Dhcr24, Etv5, Fads2, Pax8, Hr, Ar, Actl6b, Ythdf2, Traf3ip2, Dnmt3l, Nhlh2, Gnrhr, Samd4, Crtc1, Ntf5, Gatm, Prl, Zglp1, Fzd4, Gnl1, Rec8,
Trip13, Tmc7, Lif, Lepr, Arnt, Krt8, Bdnf, Mcidas, Tshb, Ap3b1, Ythdc2, Fancc, Adgrd1, Ooep, Arid5b, Ercc2, Tial1, Exo1, Ogdhl, Src, Cyp27b1, Irs2, Rnf114, Epha1, Lfng,
Dmc1, Inhba, Lhcgr, Morc2b, Sry, Hsf1, Prdm14, Nbn, Sun1, Dusp7, Tbpl2, Rabl2, Efr3b, Sirt1, Olfm1, Frmd5, Bsg, Redic1, Foxn1, Zscan21, Hectd3, Cbs, 1700028K03Rik, Spata22, Fndc9,
Fbxo22, Lmna, Mcm9, Vegfa, Ash1l, Reln, Igf2r, Zfp36l2, Foxo3, Gal3st1, Dcaf15, Rfx8, Npc1, Helq, Kdm5b, Atp7a, Cpeb1, Wdr62, Gmnc, Terb2, Cdkn1b, Sharpin, Dguok, Adad2, Adamts2,
Egr1, Pabpc1l, Scarb1, Fanci, Pdp1, Hk1, Rad51c, Arv1, Cep70, Fbxo43, Elavl2, Scube1, Pkd1l2, Zp2, Ptger2, Bmpr1b, Tle6, Izumo1r, Pfkfb4, Gh, Cep290, Celsr1, Cebpb, Lats1, Sohlh2,
Lrig3, Mir9-3, Resf1, Cep19, Brwd1, Tmprss6, Dppa3, Mlh3, Dazl, Ccnb3, Mpz, Lhx9, Sik3, Prop1, Pcyt1b, Prdm9, 4930447C04Rik, Bmi1, Cftr, Tent5a, Ywhae, Jag2, Aaas, Esr2, Cdc25b,
Zar1, Msh4, Chsy3, Atf4, Ghr, Syce2, Vangl2, Cdkn1c, Dnaja2, Camk2g, Por, Cga, Eif4e1b, Cbfa2t2, Mlh1, Tent5b, Nanos3, Lep, Sgpl1, Ntf3, C1ql2, Abcg5, Ube2j2, Mbd1, Mcm8,
Parp12, Lhx8, Fancl, Rhobtb2, Ndc1, Ptx3, Tcf3, Gja4, Ddr2, Gnrh1, Kitl, Oca2, Ranbp9, Rspo1, Ttpa, Gabrb1, Ntmt1, Spdya, Insl3, Rec114, Ppp1r13l, Trp73, S1pr3, Aff1, Dpy19l1,
Il2rb, Prlr, Uhrf2, Mtcl1, Ccdc180, Nrip1, Mitf, Hormad1, Gcgr, Prkar1a, Spo11, Mad2l2, Ambp, Bub1b, Dsg3, Sgo2a, Zfp296, Enpp1, Fam227b, Rbpms2, Taf4b, Plcb1, Ncoa6, D930020B18Rik, Cfap206,
Nadsyn1, Vrk1, Ubn2, Fshr, Psen1, Marf1, Terb1, Slc30a7, Tshr, Padi6, Zswim7, Kit, Wnt7a, Nlrp14, Prl4a1, Btg4, Kash5, Usp14, Tex12, Fkbp4, Kdm1b, Vdr, Trim37, Topors, Syce3,
Duox2, Kif6, Pank2, Acox1, Jade1, Sod1, Herc2, Brca2, Cyp11b1, Hoxa13, Sting1, Sohlh1, Antxr2, Rad21l, Hmga2, Zrsr2, Swsap1, Mmaa, Tmem248, Uchl1, Kpna6, Clcn1, Clpp, Msh5, Kdm3b,
Kbtbd2, Eda, Fshb, Dnd1, Cdc23, Meioc, Abca1, Bmal1, Meikin, Inha, Kpna2, Prkra, Sh3pxd2b, Fzd1, Trappc2l, Atxn7, Lmx1a, Ercc6l, Stk36, Spidr, Il11, Ube2s, Ybx2, Bnc1, Mta2,
Stag3, Kif18a, Atm, Ptpn6, Kiss1r, Pabpn1l, Kmt2c, Lsm14b, Zeb1, Nemp1, Il11ra1, Cpa2, Npr2, Cntd1, Gas2l2, Agpat1, Meiob, Metap1, Pgr, Lhx3, Elovl5, Mos, Eya1, Hoxa11, Ewsr1,
Tmco1
